Organism: Gallus gallus
Source: Gene Ontology annotations
Aspect: molecular function
Evidence codes: IBA biological aspect of ancestor; IEA electronic annotation

Genes annotated directly (1):
- POMGNT1 (protein O-linked mannose N-acetylglucosaminyltransferase 1 (beta 1,2-)): enables, IBA; IEA

GO term: beta-1,3-galactosyl-O-glycosyl-glycoprotein beta-1,3-N-acetylglucosaminyltransferase activity
Catalysis of the reaction: beta-D-galactosyl-1,3-(N-acetyl-D-glucosaminyl-1,6)-N-acetyl-D-galactosaminyl-R + UDP-N-acetyl-D-glucosamine = N-acetyl-beta-D-glucosaminyl-1,3-beta-D-galactosyl-1,3-(N-acetyl-beta-D-glucosaminyl-1,6)-N-acetyl-D-galactosaminyl-R + UDP.
Identifier: GO:0047223
Parent terms: is a acetylglucosaminyltransferase activity; is a catalytic activity, acting on a glycoprotein
